# GO0043542 endothelial cell migration

Organism: Homo sapiens
Source: miEAA, miRWalk GO mature

microRNAs (57):
hsa-miR-20a-5p hsa-miR-19a-3p hsa-miR-519d-3p hsa-miR-221-3p hsa-miR-155-5p hsa-let-7c-5p hsa-miR-34a-5p hsa-miR-125b-5p hsa-miR-18a-3p hsa-miR-138-5p hsa-miR-216a-5p hsa-let-7b-5p hsa-miR-1-3p hsa-miR-519a-3p hsa-miR-375-3p hsa-miR-124-3p hsa-miR-24-3p hsa-miR-17-5p hsa-miR-29b-3p hsa-miR-29a-3p hsa-miR-23a-3p hsa-miR-214-3p hsa-miR-106b-5p hsa-let-7e-5p hsa-miR-148b-3p
hsa-miR-22-3p hsa-miR-193a-3p hsa-miR-93-5p hsa-miR-26b-5p hsa-miR-92b-3p hsa-miR-615-3p hsa-miR-192-5p hsa-miR-217-5p hsa-miR-145-5p hsa-miR-21-5p hsa-miR-107 hsa-miR-19b-3p hsa-miR-340-5p hsa-miR-222-3p hsa-miR-7-5p hsa-miR-18a-5p hsa-miR-144-3p hsa-miR-27b-3p hsa-miR-519c-3p hsa-miR-193b-3p hsa-miR-23b-3p hsa-miR-103a-3p hsa-miR-494-3p hsa-miR-335-5p hsa-miR-98-5p
hsa-miR-146a-5p hsa-miR-141-3p hsa-miR-181b-5p hsa-miR-215-5p hsa-miR-26a-5p hsa-mir-106a hsa-mir-106b
